Disease: glycogen storage disease IXC
Species: Xenopus laevis
Database: Alliance of Genome Resources disease annotations
Description: A glycogen storage disease IX characterized by autosomal recessive inheritance of hepatomegaly, hypotonia, growth retardation, and liver dysfunction with onset in childhood and improvement of symptoms with age that has material basis in homozygous and compound heterozygous mutation in the PHKG2 gene on chromosome 16p11.
Identifier: DOID:0111043
Synonyms: glycogenosis type 9C; glycogenosis type IXc; glycogen storage disease type 9C; glycogen storage disease type IXc; GSD9C; GSD IXC
Parent terms: is a glycogen storage disease IX; is a autosomal recessive disease
Evidence codes: IEA electronic annotation

Associated genes (1):
- phkg2.L (phosphorylase kinase, gamma 2 (testis) L homeolog): implicated via orthology, IEA based on PHKG2 (Hsa)
